idiopathic CD4-positive T-lymphocytopenia
Homo sapiens, Rat Genome Database disease ontology annotations

A lymphopenia that is caused by a reduction of CD4+ T lymphocytes.

Identifier: DOID:3109
Synonyms: CD4+ T lymphocytopenia; CD4+ T-lymphocytopenias; ICL; idiopathic CD4+ T lymphocytopenia; idiopathic CD4 lymphopenia
Parent terms: is a T-Lymphocytopenia
Evidence codes: EXP inferred from experiment

Genes annotated directly (1):
- UNC119 (unc-119 lipid binding chaperone): EXP from CTD
